Disease: autosomal recessive spinocerebellar ataxia 23
Species: Homo sapiens
Database: Alliance of Genome Resources disease annotations
Description: An autosomal recessive cerebellar ataxia characterized by epilepsy, intellectual disability, and gait ataxia that has material basis in homozygous or compound heterozygous mutation in the TDP2 gene on chromosome 6p22.3.
Identifier: DOID:0111613
Synonyms: autosomal recessive cerebellar ataxia-epilepsy-intellectual disability syndrome due to TUD deficiency; SCAR23
Parent terms: is a autosomal recessive cerebellar ataxia
Evidence codes: IAGP association of genotype and phenotype

Associated genes (1):
- TDP2 (tyrosyl-DNA phosphodiesterase 2): implicated, IAGP
